Pallister-Hall syndrome
Homo sapiens, Alliance of Genome Resources disease annotations

A syndrome that is characterized by hypothalamic hamartoma, pituitary dysfunction, central polydactyly, and visceral malformations and has material basis in autosomal dominant heterozygous mutation in the GLI3 gene on chromosome 7p14.

Identifier: DOID:9248
Synonyms: CAVE complex; Cerebroacrovisceral Early Lethality Complex; Hypothalamic Hamartoblastoma, Hypopituitarism, Imperforate Anus, and Postaxial Polydactyly; Hypothalamic Hamartoblastoma Syndrome; hypothalamic hamartoblastoma syndromes; PHS
Parent terms: is a autosomal dominant disease; is a polydactyly; is a syndrome; is a hamartoma; is a hypothalamic neoplasm; is a Multiple Abnormalities
Child terms with annotated genes: Culler-Jones syndrome (1)
Evidence codes: IAGP association of genotype and phenotype; IEA electronic annotation

Associated genes (1):
- GLI3 (GLI family zinc finger 3): implicated via orthology, IEA based on Gli3 (Mmu) | implicated, IAGP PMID:24736735; IAGP PMID:15739154; IAGP PMID:9054938; 1 more

Further genes annotated to more specific terms (1):
- GLI2 (GLI family zinc finger 2)
